Organism: Saccharomyces cerevisiae S288C
Source: Gene Ontology annotations
Aspect: cellular component
Evidence codes: IDA direct assay; IMP mutant phenotype; IPI physical interaction

Genes annotated directly (4):
- SWI4 (SBF complex DNA-binding subunit SWI4): part of, IPI PMID:10490612; IPI with SWI6 PMID:1465410; IDA PMID:1832338; IDA PMID:2689885; 2 more
- SWI6 (transcriptional regulator SWI6): part of, IPI PMID:10490612; IPI with SWI4 PMID:1465410; IDA PMID:1832338; IDA PMID:8423776; 1 more
- WHI5 (transcriptional repressor WHI5): part of, IDA PMID:15210110
- STB1 (Stb1p): part of, IDA PMID:18794370

GO term: SBF transcription complex
A protein complex that binds to the Swi4/6 cell cycle box (SCB) promoter element, consensus sequence CRCGAAA, and activates transcription during the G1/S transition of the cell cycle. In Saccharomyces, the complex contains a heterodimer of the DNA binding protein Swi4p and the activator Swi6p, and is associated with additional proteins known as Whi5p and Msa1p.
Identifier: GO:0033309
Synonyms: SBF complex
Parent terms: is a RNA polymerase II transcription regulator complex
